histone H3 reader activity
Macaca mulatta, Gene Ontology annotations

A histone reader that specifically binds either to an unmodified histone H3 or a form modified by a post-translational modification on a specific residue. The most common PTMs on histones are methylation, acetylation and phosphorylation.

Identifier: GO:0140006
Parent terms: is a histone reader activity
Child terms with annotated genes: histone H3K27me3 reader activity (12); histone H3K9me2/3 reader activity (23); histone H3K4me3 reader activity (26); histone H3K36me3 reader activity (6); histone H3Q5ser reader activity (1); histone H3K14ac reader activity (3); histone H3K18cr reader activity (1); histone H3K9cr reader activity (1); histone H3K27cr reader activity (1); histone H3K18ac reader activity (2); histone H3K9ac reader activity (1); histone H3K4me1 reader activity (2); histone H3K23ac reader activity (1); histone H3K27ac reader activity (2); histone H3K18ub reader activity (1); histone H3K23ub reader activity (1); histone H3K14ub reader activity (3)
Aspect: molecular function
Evidence codes: IEA electronic annotation

Genes annotated directly: enables, IEA (5):
- FMR1 (Fragile X messenger ribonucleoprotein 1)
- TDRD3 (tudor domain containing 3)
- UHRF1 (ubiquitin like with PHD and ring finger domains 1)
- ZMYND11 (zinc finger MYND-type containing 11)
- ZMYND8 (zinc finger MYND-type containing 8)

Further genes annotated to more specific terms (65):
SGF29, MORC3, PHF19, SPIN4, H1-2, SPIN3, CDYL, SUZ12, ING2, SPIN1, TAF7, KMT2E, CBX1, SUV39H1, PHF8, PHF2, HDGFL2, CBX2, CBX3, MPHOSPH8, CBX5, CHD8, SUV39H2, LOC106995435, HLTF,
MSH6, CDYL2, ING3, CHD5, A0A5F8AB41, YEATS4, ING5, LOC705611, A0A5F8ASQ7, DPPA3, PYGO1, COX14, UHRF2, BRD7, RAG2, SPIN2B, LRWD1, MORC4, MLLT3, CDY, ING1, ATRX, TRIM24, PHF13, PWWP2A,
LOC695847, BRD3, DNMT1, TNRC18, ING4, WDR5, BRD2, PHF1, CXXC1, CBX4, CBX8, TAF1, CHD1, ZCWPW2, TAF3
